Organism: Rattus norvegicus
Source: Gene Ontology annotations
Aspect: molecular function
Evidence codes: IEA electronic annotation; ISO sequence orthology

Genes annotated directly (2):
- Nudt12 (nudix hydrolase 12): enables, IEA; ISO
- Nudt16 (nudix hydrolase 16): enables, ISO

GO term: RNA NAD-cap (NMN-forming) hydrolase activity
Catalysis of the reaction: a 5'-end NAD+-phospho-ribonucleoside in mRNA + H2O = a 5'-end phospho-adenosine-phospho-ribonucleoside in mRNA + beta-nicotinamide D-ribonucleotide + 2 H+.
Identifier: GO:0110153
Parent terms: is a pyrophosphatase activity; is a catalytic activity, acting on RNA
